sulfite transmembrane transport
Schizosaccharomyces pombe, Gene Ontology annotations

The directed movement of sulfite into, out of or within a cell, or between cells, by means of some agent such as a transporter or pore.

Identifier: GO:0000316
Synonyms: sulphite transport
Parent terms: is a inorganic anion transport; is a transmembrane transport; is a sulfur compound transport
Child terms with annotated genes: sulfite export across plasma membrane (4)
Aspect: biological process
Evidence codes: IBA biological aspect of ancestor

Genes annotated directly: involved in, IBA (4):
- SPOM_SPBPB10D8.04C (transporter)
- SPOM_SPBPB10D8.05C (transporter)
- SPOM_SPBPB10D8.06C (transporter)
- SPOM_SPBPB10D8.07C (transporter)
